GOBP_REGULATION_OF_TRANSLATIONAL_INITIATION
Homo sapiens, MSigDB 2026.2.Hs, GO biological process

regulation of translational initiation

Exact source: GO:0006446

Members (91):
- AGO2 (argonaute RISC catalytic component 2)
- AKT2 (AKT serine/threonine kinase 2)
- ALKBH1 (alkB homolog 1, histone H2A dioxygenase)
- ATF4 (activating transcription factor 4)
- BOLL (boule RNA binding protein)
- BZW1 (basic leucine zipper and W2 domains 1)
- BZW2 (basic leucine zipper and W2 domains 2)
- C8orf88 (chromosome 8 open reading frame 88)
- CCL5 (C-C motif chemokine ligand 5)
- CSDE1 (cold shock domain containing E1)
- CTIF (cap binding complex dependent translation initiation factor)
- DAZ1 (deleted in azoospermia 1)
- DAZ2 (deleted in azoospermia 2)
- DAZ3 (deleted in azoospermia 3)
- DAZ4 (deleted in azoospermia 4)
- DAZL (deleted in azoospermia like)
- DDX1 (DEAD-box helicase 1)
- DDX3X (DEAD-box helicase 3 X-linked)
- DHX29 (DExH-box helicase 29)
- DNAJC3 (DnaJ heat shock protein family (Hsp40) member C3)
- EIF1 (eukaryotic translation initiation factor 1)
- EIF1B (eukaryotic translation initiation factor 1B)
- EIF2AK1 (eukaryotic translation initiation factor 2 alpha kinase 1)
- EIF2AK2 (eukaryotic translation initiation factor 2 alpha kinase 2)
- EIF2AK3 (eukaryotic translation initiation factor 2 alpha kinase 3)
- EIF2AK4 (eukaryotic translation initiation factor 2 alpha kinase 4)
- EIF2B1 (eukaryotic translation initiation factor 2B subunit alpha)
- EIF2B2 (eukaryotic translation initiation factor 2B subunit beta)
- EIF2B3 (eukaryotic translation initiation factor 2B subunit gamma)
- EIF2B4 (eukaryotic translation initiation factor 2B subunit delta)
- EIF2B5 (eukaryotic translation initiation factor 2B subunit epsilon)
- EIF2S1 (eukaryotic translation initiation factor 2 subunit alpha)
- EIF2S2 (eukaryotic translation initiation factor 2 subunit beta)
- EIF2S3 (eukaryotic translation initiation factor 2 subunit gamma)
- EIF3B (eukaryotic translation initiation factor 3 subunit B)
- EIF3E (eukaryotic translation initiation factor 3 subunit E)
- EIF3H (eukaryotic translation initiation factor 3 subunit H)
- EIF3K (eukaryotic translation initiation factor 3 subunit K)
- EIF4A2 (eukaryotic translation initiation factor 4A2)
- EIF4B (eukaryotic translation initiation factor 4B)
- EIF4E2 (eukaryotic translation initiation factor 4E family member 2)
- EIF4EBP1 (eukaryotic translation initiation factor 4E binding protein 1)
- EIF4EBP2 (eukaryotic translation initiation factor 4E binding protein 2)
- EIF4EBP3 (eukaryotic translation initiation factor 4E binding protein 3)
- EIF4G1 (eukaryotic translation initiation factor 4 gamma 1)
- EIF4G2 (eukaryotic translation initiation factor 4 gamma 2)
- EIF4G3 (eukaryotic translation initiation factor 4 gamma 3)
- EIF4H (eukaryotic translation initiation factor 4H)
- EIF5 (eukaryotic translation initiation factor 5)
- EIF5B (eukaryotic translation initiation factor 5B)
- EPRS1 (glutamyl-prolyl-tRNA synthetase 1)
- FMR1 (fragile X messenger ribonucleoprotein 1)
- GAPDH (glyceraldehyde-3-phosphate dehydrogenase)
- GIGYF1 (GRB10 interacting GYF protein 1)
- GIGYF2 (GRB10 interacting GYF protein 2)
- HABP4 (hyaluronan binding protein 4)
- HHEX (hematopoietically expressed homeobox)
- HSPB1 (heat shock protein family B (small) member 1)
- IMPACT (impact RWD domain protein)
- KHDRBS1 (KH RNA binding domain containing, signal transduction associated 1)
- KLHL25 (kelch like family member 25)
- LARP1 (La ribonucleoprotein 1, translational regulator)
- METAP2 (methionyl aminopeptidase 2)
- METTL3 (methyltransferase 3, N6-adenosine-methyltransferase complex catalytic subunit)
- MIF4GD (MIF4G domain containing)
- MTOR (mechanistic target of rapamycin kinase)
- NCBP1 (nuclear cap binding protein subunit 1)
- NCBP2 (nuclear cap binding protein subunit 2)
- NCK1 (NCK adaptor protein 1)
- NCK2 (NCK adaptor protein 2)
- PAIP1 (poly(A) binding protein interacting protein 1)
- PAIP2 (poly(A) binding protein interacting protein 2)
- PAIP2B (poly(A) binding protein interacting protein 2B)
- PKP1 (plakophilin 1)
- PML (PML nuclear body scaffold)
- PPP1CA (protein phosphatase 1 catalytic subunit alpha)
- PPP1R15A (protein phosphatase 1 regulatory subunit 15A)
- PRRC2B (proline rich coiled-coil 2B)
- RBM4 (RNA binding motif protein 4)
- RPL13A (ribosomal protein L13a)
- RPS6KB1 (ribosomal protein S6 kinase B1)
- RPS6KB2 (ribosomal protein S6 kinase B2)
- SCRIB (scribble planar cell polarity protein)
- SH3BGRL (SH3 domain binding glutamate rich protein like)
- SYNCRIP (synaptotagmin binding cytoplasmic RNA interacting protein)
- TPR (translocated promoter region, nuclear basket protein)
- UHMK1 (U2AF homology motif kinase 1)
- YTHDF1 (YTH N6-methyladenosine RNA binding protein F1)
- YTHDF2 (YTH N6-methyladenosine RNA binding protein F2)
- YTHDF3 (YTH N6-methyladenosine RNA binding protein F3)
- ZNF598 (zinc finger protein 598, E3 ubiquitin ligase)
